RAD54 (Saccharomyces cerevisiae): relations recorded in curated interaction databases

RAD54 interacts with CCR4 (BioGRID) [PMID 29158339]; DMC1 (BioGRID) [PMID 22761450, 23769192]; MDH1 (IntAct/BioGRID) [PMID 11805837]; MUS81 (IntAct/BioGRID) [PMID 10905349, 17327258, 19129197]; PCF11 (IntAct) [PMID 14690591]; RAD51 (IntAct/BioGRID) [PMID 8969173, 9171366, 9335591, 9590697, 11154282, 11292336 and 13 more]; SSA1 (IntAct) [PMID 19536198]; UGP1 (IntAct) [PMID 11805837].